Paramedian lobule, molecular layer
Mus musculus, Enrichr library Allen Brain Atlas

Set type: genes expressed above or below the brain average in a brain structure
Resource: http://www.brain-map.org/

Up-regulated or higher (301):
A2m, Ablim1, Acot2, Adam2, Adcy10, Aff1, Als2, Ambn, Ankrd53, Dao, Appl2, Arap1, Arhgap31, Arhgap33, Arhgap5, Asph, Astn2, Atn1, Atp2a3, Atp2b3, Atxn7l1, B3galnt2, B3gnt5, Bdkrb1, Brms1,
Btg1, C12ORF29, C14ORF39, C15ORF41, C1ORF21, C20ORF173, C3ORF58, C6ORF136, C7ORF62, Ca4, Cadm3, Calb2, Calcrl, Card6, Casq2, Cbln1, Cbln3, Cd300a, Cdc42ep4, Cdh15, Cdon, Cdt1, Ceacam1, Cep295nl, Cep72,
Cep76, Chd7, Cherp, Chn2, Ciz1, CLCA4, Clec16a, Cnksr3, Col18a1, Coro2b, Creg1, Cyth3, Dgkd, Dkk4, Dnajc3, Dnm3, Dpf3, Dpy19l2, Dusp5, En2, Erc1, Etv4, Exph5, Fam107a, Fam107b,
Fam117a, Fem1c, Fgd3, Fgf7, Fitm1, Foxa2, Foxd4, Frs2, Gal3st3, Galnt13, Gdf10, Gfm2, Git2, Glipr1l2, Gna13, Gng13, Gpc6, Gpr137c, Gpr63, Gprc5c, Grid2, Grik2, Grin2c, Grm4, H2az2,
H4c16, Hbegf, Hcn4, Hcrtr2, Hepacam, Hey2, Hif3a, Hipk2, Hopx, Hsd11b1, Htr1b, Htr5a, Hyls1, Dap, Icmt, Igfals, Iglon5, Il16, Ildr1, Impdh1, Incenp, Isx, Itga3, Itpripl2, Kank2,
Kcna10, Kcnc1, Kcnk1, Kcnn3, Kcnt1, KIAA2026, Kiss1r, Kitl, Krt5, Lfng, Lgi4, Lgr4, Lgr6, Lhx1, LOC100507656, Lrrc18, Man2a2, Max, Mdk, Metrn, Mlph, Mmp24, Mmp25, MORC2, Morc4,
Mpp7, Mpzl1, Ms4a13, Mtus1, Mybpc3, Nat8b-ps, Nbr1, Nckap5, Neurod1, Nfe2, Nkain4, Nobox, Nrtn, Ntn1, Ntn3, Odf2, Opn3, Or1n2, Or4d5, Or4e2, Or4k1, Or51b6, Os9, Papss2, Paqr6,
Patl1, Pax3, Pax6, Pbk, Pcdhga9, Pcdhgc3, Pcgf2, Pcp2, Pcsk4, Pcsk6, Pde5a, Pelp1, Pepd, Pex10, Phactr4, Phc2, Phf3, Pim1, Pitpnm1, Piwil4, Pkp3, Pla2g2e, Pla2g2f, Plcb3, Plekhg6,
Plxdc1, Pogk, Pomc, Pon3, Pou5f1, Ppp6r2, Prdm14, Prdm16, Prex2, Prpf38b, Psd2, Pspc1, Pstpip1, Ptch1, Ptger3, Ptprb, Ptprc, Ptprm, Ptprr, Ptprz1, Pycr1, Rai2, Rasal3, Rdh11, Reln,
Rfx4, Rgl3, Rhod, Rnf19b, Rnf43, Robo4, Rps6ka1, Rtel1, Selenom, Sil1, Slc13a2, Slc16a11, Slc1a6, Slc22a4, Slc25a18, Slc35c1, Slc40a1, Slc41a3, Slc4a4, Slc9a3, SLCO1A2, Smarcd2, Smc1b, Smc6, Snai2,
Sned1, Snrk, Snrnp200, Sox14, Spatc1, Specc1, St3gal2, St8sia2, Stap2, Stk17b, Stk32b, Stk36, Strn3, Syne1, Syvn1, Taf4b, Tbx10, Tex13a, Tex261, Them4, Timp4, Tjp2, Tmc7, Tmem145, Tmem154,
Tmem177, Tmem89, Tnc, Tor3a, Treml1, Trim3, Trip13, Trpc3, Ttll5, Ubn2, Unk, Vav3, Vim, Vwa5b1, Wdr36, Wnt3, Zan, Zbtb44, Zbtb46, Zfp36l1, Zfp488, Zfp518a, Zfp687, Zic1, Zic2,
Zmiz1

Down-regulated or lower (300):
Srsf3, Flot2, Sf3a3, Rhob, Scarb2, Hectd2, Marcksl1, Cacna1b, Abcd1, Ttc7, Vgf, Tra2b, Rps28, Vsnl1, Lta4h, Ube2o, Lrp11, Pld3, H2az1, Amotl1, Rasgrf1, Pfdn5, Pfn2, Ptprn, Keap1,
Trim63, Ift172, Ntpcr, Gmfb, Cdk9, Uchl1, Uqcrc1, Kansl2, Ttc3, Nicn1, Slc25a11, Matk, Fbxo25, Dvl1, Cacna1e, Apc2, Col6a2, Lrrc7, Anapc2, Cox19, Mospd3, Cpsf2, Ica1l, Atp8b2, Resp18,
Fam98c, Obi1, Cacna1h, Necab2, Ppp1r14c, Adcy2, Drc3, Rps6, Pcdh11x, Wrnip1, Clta, Dpysl2, Rpl35a, Cops6, Trp53bp1, Tor1aip2, Hirip3, Phax, Ccdc124, Elp3, Ppia, Fam50a, Atxn7l3, Carmil3, Sdf4,
Fbxo3, Fsd1, Cd200, Naca, Pcsk1n, Hsf4, Sgsm1, Stx16, Mrps26, Sh3glb2, Psma7, Rasgrf2, Cox7a2l, Elavl2, Sumo1, Oprl1, Atp8a2, Zdbf2, Mmachc, Zwint, Rab27b, Sh3pxd2b, Fcho1, Rpl27a, Cbln2,
Wdr6, Cit, Gart, Dbnl, Anapc5, Copg2, Rabac1, Rars1, Agpat4, Btrc, Usp11, Tbc1d14, Gpc1, Stk32c, Ipo4, Cox4i1, Chst1, Fdps, Bscl2, Thap4, Slc6a7, Atp13a2, Stmn1, Oaz1, Ep400,
Nsfl1c, Col16a1, Olfm2, Nap1l2, Rpl8, Erh, Fto, St3gal1, Eef1b2, Pi4ka, Cpne6, Sod1, Hdac5, Megf8, Oscp1, Csmd3, Eml2, Wdr47, Trim2, Eif3l, Slc25a12, Shoc2, Pik3c3, Exosc5, Tmem179,
Stau2, Dpysl5, Rpl10, Stard4, Dnajc21, Cacnb3, Rps23, Tsc22d1, Prelid1, Ap2m1, Ly6h, Tcea2, Blvra, Hk1, Kifc2, Sult4a1, Ylpm1, Nol6, Dhx9, Csnk1e, Kidins220, Bmpr2, Zfyve16, Cacna2d1, Kif1a,
Pafah1b2, Rdx, Surf1, Psmd1, Frat1, Tppp, Eif3d, Tubb2a, Vcp, Stard3nl, Eif2b5, Prkar1b, Ccdc81, Rpl6, Rcn2, Myl6, Nrsn1, Camkk1, Trerf1, Pja1, Nxf1, Cct4, Phf12, Mest, Irx3,
Atp6v1b2, Akap11, Dync1h1, Galntl6, Rpl7a, Hdac11, Map6d1, Plekhb2, Rps11, Ralyl, Scoc, ZNF483, Galnt14, Rpl23, Crtac1, Atp6v1h, Swi5, Snca, Nipal3, Stxbp6, Cyp51, Fstl5, Cmas, Mapk8ip3, Armcx2,
Zfp523, Akt1, Pcsk2, Fscn1, Nop56, Cab39, Rpf2, Erbb4, Hdac3, Rpl24, Jam3, St8sia3, Ankrd6, Neto1, Erap1, Enpp5, Capn7, Lrp3, Atp6v1a, Nfrkb, Creg2, Mycbp2, Klhdc8a, Chd5, Tpd52l2,
Ankrd11, Rpl5, Far1, Rsad1, Arvcf, Gabra3, Chrna2, Enah, Arf5, Slc30a9, Rpl37a, Tceal6, Ndufb9, Snapc1, Tfcp2, Ap3b2, L1cam, Hap1, Tro, Sart3, Sema6a, Rpap3, Zfp365, Ddhd1, Bin1,
Ube3a, Txndc5, Rps8, Dynll1, Etnk1, Pam, Churc1, Rufy2, Gps1, Pnma8b, Ppp1r1a, Evl, Cox7a2, Nova1, Camta1, Tmeff1, Slc22a17, Rgs4, Cer1, Rps16, Sntg1, Actr10, Pla2g6, Ids, Noc3l
